Gene list: pericentrin
Organism: Homo sapiens
Source: Harmonizome dataset GeneRIF Biological Term Annotations
Set type: biological term
Association: gene-biological term associations from literature-supported statements describing functions of genes
Measurement: association by literature curation

Genes (7):
- AATF (apoptosis antagonizing transcription factor)
- CDK5RAP2 (CDK5 regulatory subunit associated protein 2)
- CHD3 (chromodomain helicase DNA binding protein 3)
- CHD4 (chromodomain helicase DNA binding protein 4)
- CHEK1 (checkpoint kinase 1)
- MCPH1 (microcephalin 1)
- PCNT (pericentrin)
